# arrhythmogenic right ventricular cardiomyopathy

Organism: Caenorhabditis elegans
Source: Alliance of Genome Resources disease annotations
Evidence codes: IEA electronic annotation

An intrinsic cardiomyopathy that is characterized by hypokinetic areas involving the free wall of the right ventricle, with fibrofatty replacement of the right ventricular myocardium, with associated arrhythmias originating in the right ventricle and limited or no involvement of the left ventricle.

Associated genes (11):
- ifa-3 (Intermediate filament protein ifa-3): implicated via orthology, IEA based on LMNA (Hsa)
- ape-1 (Apoptotic enhancer 1 protein): implicated via orthology, IEA based on Ppp1r13l (Mmu)
- ifc-1 (Intermediate filament protein ifc-1): implicated via orthology, IEA based on LMNA (Hsa)
- hmp-2 (Armadillo/beta-catenin-like repeat protein;Beta-catenin-like protein hmp-2): marker via orthology, IEA based on JUP (Hsa)
- ifb-2 (Intermediate filament protein ifb-2): implicated via orthology, IEA based on LMNA (Hsa)
- atn-1 (Alpha-actinin, sarcomeric): implicated via orthology, IEA based on ACTN2 (Hsa)
- unc-68 (Ryanodine receptor): implicated via orthology, IEA based on RYR2 (Hsa)
- jac-1 (Fibronectin type-III domain-containing protein;Juxtamembrane domain-associated catenin): implicated via orthology, IEA based on PKP2 (Hsa)
- ifa-1 (Intermediate filament protein A;Intermediate filament protein ifa-1): implicated via orthology, IEA based on LMNA (Hsa)
- mua-6 (Intermediate filament protein ifa-2): implicated via orthology, IEA based on LMNA (Hsa)
- lmn-1 (Lamin-1): implicated via orthology, IEA based on LMNA (Hsa)

Further genes annotated to more specific terms (3):
- alp-1 (LIM zinc-binding domain-containing protein;PDZ and LIM domain protein Zasp)
- hmp-1 (Alpha-catenin-like protein hmp-1;Vinculin)
- rpsa-1 (Small ribosomal subunit protein uS2)

Identifier: DOID:0050431
Synonyms: Arrhythmogenic Right Ventricular Cardiomyopathy Dysplasia; Arrhythmogenic Right Ventricular Dysplasia; ARVC; ARVD; ARVD-C; CARDIOMYOPATHY, ARVC
Parent terms: is a intrinsic cardiomyopathy; is a congenital heart disease
Child terms with annotated genes: catecholaminergic polymorphic ventricular tachycardia 1 (1); myofibrillar myopathy 1 (5); Naxos disease (1); arrhythmogenic right ventricular dysplasia 5 (1); arrhythmogenic right ventricular dysplasia 9 (1); arrhythmogenic right ventricular dysplasia 12 (1); arrhythmogenic right ventricular dysplasia 13 (1)
